FOSB (FosB proto-oncogene, AP-1 transcription factor subunit)
Homo sapiens, ChEA3 tissue library, lung

Content: genes co-expressed with the factor in samples of this tissue

Co-expressed genes (300):
KLF4, ATF3, NR4A1, EGR1, SLC25A25, JUN, TRIB1, ZFP36, EGR3, EGR2, BTG2, HBEGF, ETS2, FOS, PIGA, SOCS3, CSRNP1, NCOA7, IQCN, JUNB, ICAM4, SGK1, MCL1, RHOB, TOB2,
ERRFI1, SLC19A2, NFKBIZ, DDX3Y, ITPKC, TP53INP2, ZFP36L1, PPP1R15A, BMP2, BCL6, LDLR, KLF6, NR4A3, NXF1, SRF, SGMS2, SIRT1, PER1, KDM6B, GEM, IL6R, STEAP4, SDC4, C11orf96, CACNA2D2,
TMPRSS2, CRTAC1, ZFAND5, DLC1, UBL3, TCIM, ENTREP1, CCN1, GARIN4, PHYHIP, NEDD9, HLF, CXCL2, KLF9, JUND, RTL5, EZR, SEMA4A, OTUD1, SPRY4, TAPT1, RASL11A, PELI1, KLF10, WIF1,
SLC15A2, ACADL, LRIG1, LGI3, FLRT3, BHLHE40, TIPARP, LAMP3, WSB1, BRD2, ICAM1, CRY2, GATA6, DUSP6, CITED2, SERTAD1, JMJD7-PLA2G4B, ARC, PPP1R15B, CBX7, MAFB, RNF145, SFTPD, NR4A2, FOSL2,
FHDC1, SOCS2, USP54, PLA2G4F, SIK1, SLC6A1, SFTPA2, ABCA3, ZMAT1, MYLIP, RAB11FIP1, ZC3H12A, SLC25A44, SFTPA1, ID4, SUSD6, DUOX1, PLXNA2, TPPP, MTARC2, CH507-42P11.8, DUSP1, CEBPD, DDX3X, RIPK1,
IL1R1, KLKB1, LONRF1, AC254995.1, MYADM, FAM107A, KLF2, SELENOP, RP11-203P23.2, ARHGEF5, CYB5D1, PDZD2, FAM20A, SCNN1G, ICAM5, KLF5, EFNB2, RCAN1, TNS1, RP11-779O18.2, ANOS1, MFSD2A, PPP1R13B, ELAPOR2, RYBP,
LMTK1, SLC5A9, SLC46A2, MIDN, IL4R, TMT1A, EPAS1, SFTPC, JDP2, ZSWIM6, BAIAP2, GSAP, CGNL1, RND1, AGR3, ATP2C2, SFTA3, MEGF6, CYP2B7P, CYBRD1, PER2, ZBTB21, CD83, DYRK3, KLHL15,
CASZ1, RASGRF1, ZBTB4, AHCYL2, CX3CL1, ANKRD29, WNT3A, SCNN1B, ALS2CL, HEXIM1, SLC26A9, HSPB8, TLE2, SACK1E, RGCC, RALGDS, PPP1R10, TNS2, NPNT, BCAM, SLC39A8, ERG, SELENBP1, PNRC2, RAI2,
RBBP6, TMEM88, SPOCK3, KRT17P1, MYO15B, VEGFA, MAN2C1, CD93, TBC1D9, DUSP8, ATP8B5P, RP11-949J7.8, SOX7, F11, PLK3, SRSF5, SNX25, MRPL42P2, DNAAF9, DUOXA1, SUSD2, TMEM63B, CALCOCO1, STAT6, MICAL2,
FEM1C, PTPN21, SCN4B, DENND3, TFCP2L1, YTHDC1, TDRD10, ZNF10, PID1, DNAJA4, IL33, COL4A3, CTAGE4, SECISBP2L, ANKRD6, TSPOAP1, RGS16, NPPC, SYNPO, STAT3, HCAR2, GABARAPL1, CTSO, TTLL3, FBXW4,
CPB2, SKI, CYYR1, RNF39, EMP1, EFCC1, IER2, LMO7, MMP28, AC108448.2, CMAHP, PIP5K1B, LNX2, ADGRF5, CD302, DIPK2A, MID1IP1, GPD1L, MGAT3, CLK1, TMEM125, SLC41A1, CYP4X1, CACHD1, TSPYL2,
WWC3, NEIL1, DHCR24, ARL5B, OPRPN, NRBP2, RPL3P13, VEGFD, ARHGEF34P, SYNDIG1L, CAPN3, ATP12A, ZDHHC11B, IL20RA, CLIC5, TP53BP2, SNX1, AMY2B, ADAMTSL4, CLEC7A, SHANK3, UBA7, FAM53C, ECHDC2, LONRF3
